# Role of LAT2/NTAL/LAB on calcium mobilization

Organism: Homo sapiens
Source: miEAA, miRPathDB Reactome mature

microRNAs (6):
hsa-miR-376c-3p, hsa-miR-335-5p, hsa-miR-126-3p, hsa-miR-4643, hsa-miR-429, hsa-miR-466
